Set: Megakaryocytes in Cerebrum
Species: Homo sapiens
Database: Enrichr library Descartes Cell Types and Tissue 2021
Set type: marker genes of a cell type
Resource: https://descartes.brotmanbaty.org/bbi/human-gene-expression-during-development/

Genes (437):
ABCA2, ABCB6, ABCC3, ABRACL, ACRBP, ADAD2, ADAM20P1, ADCYAP1, AHR, AK9, AKAP19, AKIRIN2, ALOX12, ANGPT1, ANO6, APOA1, ARHGAP6, ARL1, ARMCX5, ASB1, ATG4D, ATP2A3, B9D2, BANK1, BBC3,
BBS12, BEND2, BEST2, BTN3A2, C11orf21, C19orf48P, C19orf67, C1orf226, C1RL-AS1, C3orf52, CALHM5, CALHM6, CASC8, CAVIN2, CCDC120, CCDC61, CCL5, CCND3, CCNJL, CCRL2, CD200R1, CD226, CD55, CD58, CD6,
CD69, CD96, CDC6, CDHR1, CDKN2AIP, CENPH, CENPT, CEP20, CEP44, CEP85, CFLAR-AS1, CHCHD7, CISH, CKM, CLDN4, CLEC12A, CLEC1B, CMAHP, CMAS, CMTM2, CMTM5, CMTM6, CNST, COL6A3, CR1L,
CSKMT, CTNNAL1, CTR9, CTSA, CXCL3, CXCL5, CYP1B1-AS1, CYP2T1P, CYP4F22, DAPP1, DCAF12, DCAF4, DCLRE1A, DGKD, DHRS11, DHRS12, DIAPH1, DLG4, DMTN, DNM3OS, DOCK5, DOK2, DPYD-AS1, DUOX1, DUSP23,
DYTN, E2F1, EGF, EHD3, ELMO1-AS1, ELOVL7, ENDOV, ENTPD5, ESS2, EXOC3L2, EXOC3L4, F11R, F13A1, F2RL3, FAM110A, FAM167A-AS1, FAM217B, FBXW10, FERMT3, FFAR2, FHL2, FIMP1, FLYWCH2, FOLR1, FUNDC1,
FXYD5, GABRE, GAS2L1, GATA1, GFI1B, GGACT, GLYATL1, GMPR, GNAT2, GP1BA, GP6, GP9, GPR137, GPX1, GRAP2, GTPBP2, GTPBP6, H1-2, H2AC11, H2AC6, H2AC8, H2BC15, H2BC21, H3C4, HACD4,
HAGHL, HAUS7, HCP5, HEATR9, HEMGN, HEXIM1, HGD, HHLA1, HMGB1P41, HOMEZ, HPDL, HSD17B3, HTRA4, HYAL3, ICAM5, IER5L, IL21R, IL27RA, IQGAP2, IRAG1, IRF2BP1, IRS2, ITGA2B, ITGB3, IZUMO1,
KCNA3, KCNC3, KCNJ4, KEL, KIAA0513, KLHL26, KLRD1, LANCL3, LARP6, LAT, LCA5, LDB3, LEFTY1, LGALS12, LGALSL, LIG4, LINC00243, LINC00299, LINC00534, LINC00598, LINC00621, LINC00887, LINC00964, LINC00989, LIPC,
LIPH, LRP12, LRRC71, LTBP1, LY6G6F, LYL1, MAB21L1, MAP1A, MARCHF2, MAX, MCTP2, MEIS3P2, MEPCE, METTL21EP, MFAP3L, MFSD2B, MIR4453, MMRN1, MPIG6B, MPND, MPP7, MPST, MPZL3, MREG, MRPL27,
MRTO4, MTERF4, MTRNR2L3, MTURN, MYL4, MYO18B, MYO1H, MYO3B, MYOM1, MZT1, NAP1L5, NBEAL2, NBPF20, NEK8, NENF, NEXN, NFE2, NLRC5, NR5A1, NRGN, NT5C3A, NUDT16, NUP62CL, OASL, OCIAD2,
OPA1-AS1, OPLAH, OR2W3, OR7A5, OR7E14P, OXTR, P2RX1, PADI4, PCYT2, PDCL, PDGFC, PF4, PHF13, PHF7, PIM1, PIP4P2, PIRAT1, PKHD1L1, PKN3, PLCD4, PLEK, PLPP7, PNMA8B, POC1B-GALNT4, PPBP,
PPIF, PPP1R35, PPP1R36, PPP4R1L, PRDM15, PRKAR2B, PRR29, PRSS50, PSMB8-AS1, PSTPIP2, PTCD2, PTCRA, PTGIR, PTGIS, PYHIN1, RAB27B, RAB37, RAD9A, RADIL, RAP1B, RAP2B, RASL11A, RASSF7, RBM38, RFK,
RGS18, RHAG, RHCE, RHD, RHOF, RIPOR3, RITA1, RMND1, RN7SL749P, RN7SL784P, RNF141, RNF208, RNF215, RNF32-DT, RNU5B-1, RNU6-1171P, RNU6-1237P, RNU6-501P, RNY4P19, RORC, RPL21P44, RPUSD3, RRP1, RSPH14, RTL5,
RUFY1, S100A4, SASS6, SAXO6, SCTR, SDC4, SDE2, SDHA, SEC14L5, SELP, SENCR, SERPINE3, SFT2D3, SH2D2A, SH3BGRL2, SH3BP5-AS1, SH3BP5L, SH3TC2, SIAE, SIRT7, SKAP1, SLA2, SLAMF6, SLC10A3, SLC25A30-AS1,
SLC28A3, SLC35G5, SLC39A4, SLC44A3-AS1, SLC50A1, SLC60A2, SLC66A1, SLIRP-OT1, SMIM12, SMIM15, SMIM5, SNHG6, SNORA36B, SNOU13, SNPH, SPX, SRF, ST3GAL4, STK11, STOM, STON2, STRADB, STX11, SUPV3L1, SYDE2,
SYS1-DBNDD2, SYTL4, TAF6, TALDO1, TAP1, TCEANC, TECR, TENT5C, TEPSIN, TESPA1, TFAP2E, TGFBRAP1, THBS1, THOC2, THOC5, THOC6, TIMM21, TJP2, TLN1, TMEM263, TMEM40, TMEM91, TMSB4Y, TNFAIP8, TNFSF4,
TNNC2, TOMM34, TRAPPC3L, TREML1, TRIM58, TSC22D4, TSPAN32, TSPAN33, TSPOAP1-AS1, TUBA4A, TUBB1, TUBGCP4, UBE2V1P1, UNC13D, UPK1A-AS1, UQCR11, UROD, USF1, VSIG10L, WASHC2A, WDR24, WFDC10B, WNT11, XK, ZBTB17,
ZBTB22, ZFP28, ZNF175, ZNF287, ZNF346, ZNF468, ZNF582, ZNF689, ZNF770, ZNF792, ZNG1C, ZSCAN25
